Fervidobacterium nodosum Rt17-B1: curated Gene Ontology annotations
Source: UniProt-GOA
Evidence codes: ISS sequence or structural similarity

8-amino-7-oxononanoate synthase activity (molecular function, GO:0008710)
- Fnod_1307 (8-amino-7-oxononanoate synthase): enables, ISS

glycine C-acetyltransferase activity (molecular function, GO:0008890)
- Fnod_1307: enables, ISS

pyridoxal phosphate binding (molecular function, GO:0030170)
- Fnod_1307: enables, ISS

biotin biosynthetic process (biological process, GO:0009102)
- Fnod_1307: involved in, ISS
